RNA polymerase II regulatory region DNA binding (GO:0001012)
Caenorhabditis elegans, WormEnrichr library GO Molecular Function 2018

Set type: genes annotated to a Gene Ontology molecular function

Genes (105):
alr-1, aptf-1, aptf-2, aptf-3, aptf-4, atf-2, atf-4, atf-6, atf-8, atfs-1, bed-3, blmp-1, C09F5.3, ceh-14, ceh-20, ceh-27, ceh-30, ceh-31, ceh-36, ceh-44, ceh-63, ceh-93, ces-1, ces-2, cfi-1,
che-1, daf-12, daf-16, egl-38, elt-2, elt-3, elt-6, fkh-3, fkh-5, fos-1, hbl-1, hlh-1, hlh-14, hlh-15, hlh-2, hlh-25, hlh-27, hlh-3, hlh-4, hlh-6, let-391, let-418, lim-4, lin-1, lin-14,
lin-22, lin-26, lin-29, lin-35, lin-39, mab-3, mab-5, mec-3, mig-32, mls-2, mxl-1, mxl-3, nfi-1, nfx-1, nhr-23, nhr-43, nhr-48, nhr-6, nhr-67, nhr-8, nhr-85, nob-1, pal-1, pha-2, plp-1,
plp-2, pop-1, ref-2, scrt-1, sea-1, sem-4, sex-1, skn-1, snai-1, sox-2, syd-9, szy-5, tbx-9, tra-1, ttx-1, ttx-3, unc-120, unc-130, unc-3, unc-55, unc-86, unc-98, xbp-1, zip-3, zip-6,
zip-7, zip-9, ztf-11, ztf-16, ztf-17
